Organism: Homo sapiens
Source: Harmonizome dataset HPO Gene-Disease Associations
Set type: phenotype
Association: gene-phenotype associations by mapping disease genes to disease phenotypes
Measurement: association by data aggregation

Genes (18):
PTCH2 MSH6 PTCH1 MLH1 TSC1 NBN TSC2 NF1 BUB1B MSH2 DICER1 HRAS PAX3 SUFU SLC67A1 PAX7 PMS2 FOXO1

Gene set: neoplasm of striated muscle
A benign or malignant neoplasm (tumour) originating in striated muscle, either skeletal muscle or cardiac muscle. (Human Phenotype Ontology, HP_0009728)
Link: http://compbio.charite.de/hpoweb/showterm?id=HP:0009728
